GO term: protein demethylation
Species: Candida parapsilosis CDC317
Database: Gene Ontology annotations
Description: The removal of a methyl group, from a protein amino acid. A methyl group is derived from methane by the removal of a hydrogen atom.
Identifier: GO:0006482
Synonyms: protein amino acid demethylation
Parent terms: is a protein dealkylation; is a demethylation
Aspect: biological process
Evidence codes: IEA electronic annotation

Genes annotated directly (1):
- PPE1 (carboxylesterase-mitochondrial 37S ribosomal protein YmS2): acts upstream of or within, IEA
